Gene set: DROXIDOPA
Species: Homo sapiens
Database: Harmonizome dataset DGIdb Drug Targets 2026
Description: A serine derivative that is L-serine substituted at the beta-position by a 3,4-dihydroxyphenyl group. A prodrug for noradrenalone, it is used for treatment of neurogenic orthostatic hypotension (Chemical Entities of Biological Interest Ontology, CHEBI_31524)
Link: https://dgidb.org/results?searchType=drug&searchTerms=DROXIDOPA
Set type: drug
Association: protein-drug associations by data aggregation and curation
Measurement: association by data aggregation

Genes (10):
ADRB3 ADRA2B ADRA1B ADRA1D ADRA2A ADRA2C ADRB1 ADRA1A ADRB2 CHRM1
